Organism: Homo sapiens
Source: Harmonizome dataset CCLE Cell Line Gene CNV Profiles
Set type: cell line
Association: gene-cell line associations by copy number variation of gene across cell lines
Measurement: copy number variation by microarray

High copy number (715):
WSCD1, LOC339166, MIS12, LOC728392, NLRP1, FGF14, MIR4520-2, C17orf100, MIR4520-1, ALOX15P1, TXNDC17, MED31, KIAA0753, SLC13A5, FBXO39, XAF1, PIMREG, AIPL1, PITPNM3, NUTM2A, USP17L1, TEKT1, MIR324, ACADVL, GABARAP,
CTDNEP1, DVL2, ELP5, CLDN7, PHF23, ALOX12P2, FAM66B, DLG4, ASGR1, SLC16A11, CLEC10A, ASGR2, LINC00592, MUCL1, OR6C3, OR6C75, GLYCAM1, DCD, LACRT, ALOX12, LOC100506713, MIR497, RNASEK-C17orf49, MIR195, BACC1,
BCL6B, SLC16A13, MIR497HG, RNASEK, OR6C1, HBS1L, KRT73, KRT7, KRT81, MTFR1, KRT86, LOC401463, BHLHE22, LINC00251, ARMC1, KRT2, CRH, LINC00967, OR6C65, OR6C2, OR6C76, OR6C68, OR6C70, SLC29A3, PRDM14,
MIR124-2, MIR124-2HG, PDE7A, CYP7B1, PDE1B, PPP1R1A, GTSF1, NFE2, LINC02381, HNRNPA1, MIR3198-2, CBX5, SMUG1, LINC01289, PTTG3P, SNORD87, SNHG6, MCMDC2, TCF24, COPS5, ZBTB3, PPP1R42, KRT72, KRT74, KRT71,
KRT82, RRS1, RRS1-DT, ADHFE1, PREX2, KRT78, KRT79, KRT1, KRT3, KRT76, KRT77, KRT4, KRT75, OR2AP1, TMT1B, OR10P1, LINC01299, TESPA1, OR9K2, NEUROD4, OR6C6, OR6C74, OR10A7, CALCOCO1, ATP5MC2,
OR6C4, DNAJB12, ANAPC16, SPOCK2, NCKAP1L, TRIM55, LOC100505718, DNAJC5B, MIR196A2, HOXC6, HOXC9, HOXC8, HOTAIR, HOXC13, HOXC10, HOXC12, HOXC13-AS, LOC100240734, LOC100240735, HOXC11, KRT18, KRT8, LOC286189, MIR548H4, TNS2,
MIR148B, GPR84, EYA1, PFDN5, MYG1, SLC61A1, ESPL1, VXN, VCPIP1, C8orf44, SGK3, TMEM198B, DNAJC14, MMP19, ORMDL2, GDF11, SARNP, RDH5, CD63, KRT6B, C8orf44-SGK3, KRT6A, KRT5, MYBL1, KRT84,
MIR615, HOXC4, FLJ12825, HOXC5, IGFBP6, ATF7, LOC100652999, PSAP, VSIR, LOC286190, TRAM1, LACTB2, XKR9, NCOA2, CHST3, MICU1, DDIT4, ASCC1, SGPL1, PCBD1, PRF1, CSPP1, UNC5B-AS1, UNC5B, MIR4676,
HMGB3, CA8, RAB2A, LRMDA, SLC39A5, C10orf105, CDH23, PLA2G12B, OIT3, ZNF740, LOC283335, C8orf34, COPZ1, ZNF385A, KRT83, AAAS, SP7, RARG, CSAD, KRT6C, SOAT2, NKAIN3, GGH, TTPA, NPFF,
UBXN2B, CYP7A1, LOC100130298, AP3M1, CFAP70, DNAJC9-AS1, ANXA7, DNAJC9, MRPS16, MSS51, ECD, NUDT13, FAM149B1, PLAU, C10orf55, VCL, TBATA, ARFGEF1, P4HA1, SDCBP, SLCO5A1, PA2G4, ZC3H10, RPL41, RPS26,
SUOX, RAB5B, IKZF4, PMEL, CDK2, DGKA, PYM1, CNPY2, ESYT1, SMARCC2, MYL6, MYL6B, LOC642361, EIF4B, ITGB7, CHD7, LOC100507651, LINC00588, LOC286177, ITGA5, BLOC1S1-RDH5, BLOC1S1, ITGA7, PPP3CB, NODAL,
LRRC20, EIF4EBP2, GLUD1P3, BMS1P4, LOC100500773, USP54, GDF6, TMEM254, POFUT4, SEC24C, CHCHD1, TMEM254-AS1, YTHDF3, ANXA11, LOC100288748, NSMAF, NAALADL2, PLEKHF2, PALD1, CPNE3, NDST2, ZSWIM8-AS1, ZSWIM8, MCU, PLAC9,
MSC, IL23A, PAN2, NABP2, STAT2, APOF, TIMELESS, MIP, SPRYD4, COQ10A, TRPA1, CS, RBMS2, GLS2, SULF1, PSKH2, IL7, ZC2HC1A, PKIA, FAM110B, TARBP2, AMHR2, PRR13, PCBP2, MAP3K12,
SP1, TOX, ZNF503-AS2, ZNF503, ZNF503-AS1, VDAC2, COMTD1, MBL1P, NPFFR1, SFTPD, LOC100288974, AGAP5, SYNPO2L, MYOZ1, E2F5, RBIS, LOC392232, TSPYL5, CA13, CA2, CA3, PPA1, INTS8, LINC01298, ATP5F1B,
BAZ2A, SNORD59B, SNORD59A, NDUFAF6, TP53INP1, CCNE2, MIR3150A, MIR3150B, CAMK2G, HEY1, TMEM67, LINC02906, ANKRD52, RBM12B-AS1, CIBAR1, RBM12B, RMDN1, WWP1, GEM, CDH17, LOC100132891, RNF41, CTHRC1, TRIM28, CHMP2A,
CENPBD2P, FZD6, UBE2M, SLC25A32, MIR378D2, PDP1, RDH16, SDR9C7, MIR4470, CIBAR1-DT, MTDH, MIR875, MIR599, ESRP1, TRIQK, COX6C, RGS22, ZCCHC24, PPIF, ZMIZ1-AS1, RAD54B, FSBP, CA1, CNGB3, KRT85,
DCAF13, RNF19A, SNX16, CHMP4C, ZFAND1, IMPA1, SLC10A5, PTGES3, NACA, HSD17B6, ATP6V0D2, STMN2, PABPC1, MZF1, LOC100131691, CFAP418, BAALC-AS1, MIR3151, BAALC-AS2, SLEAR, DCAF4L2, DUSP13B, DUSP29, KAT6B, SAMD8,
SNORA72, RPL30, RIDA, MMP16, ASPH, ERICH5, TERF1, UBE2W, ELOC, LY96, TMEM70, SBSPON, CPQ, STAU2-AS1, RPL7, RDH10, LAPTM4B, PI15, PEX2, CRISPLD1, SPRYD3, ZFHX4-AS1, ZFHX4, FBXO43, POLR2K,
FLJ46284, LINC00856, STAT6, ATP6V1C1, PTDSS1, SLC7A13, MIR548AO, ANKRD46, DPY19L4, FABP5, MIR4471, PMP2, PRIM1, KCNS2, KCNMA1, ZMIZ1, MRPS28, FABP9, FABP12, FABP4, YWHAZ, RIPK2, BAALC, JPH1, GDAP1,
MIR5681B, MIR5681A, FLJ39080, MIR2052, MTERF3, POP1, RSPO4, ZBTB39, ACKR5, MYO1A, TAC3, LOC100130301, STAU2, DLG5-AS1, POLR3A, RPS24, DLG5, ATP6V1H, MATN2, SPAG1, MIR5708, SHMT2, COXFA4L2, NAB2, R3HDM2,
STAC3, MIR548D1, MIR548AA1, AZIN1, MIR548A3, TCEA1, RGS20, MOS, CNBD1, SNX31, CHCHD7, PAG1, HNF4G, TPD52, MRPL15, MIR5680, NACA4P, KLF10, ZNF706, RRM2B, ITPR1, OSR2, SOX17, ADK, OSGIN2,
NEMP1, MIR1228, NXPH4, LRP1, STK3, SNORD54, RPS20, LYPLA1, PCMTD1, LINC00968, SDC2, PENK, BPNT2, CALB1, LINC00534, ZBTB10, REXO1L1P, RUNX1T1, RP1, DCSTAMP, LRP12, NPBWR1, UBR5, DECR1, MIR4661,
OTUD6B, SLC26A7, VPS13B, TMEM68, OPRK1, CLVS1, NIPAL2, TMEM64, ALKAL1, SDR16C5, ZNF704, ODF1, NBN, DPYS, MIR2053, PIP4P2, C8orf88, SBF1P1, SFTPA2, NECAB1, ENY2, NUDCD1, RSPO2, LYN, RIMS2,
XKR4, TGS1, GPIHBP1, PLAG1, TRHR, EIF3E, ADAMTS14, LY6E, LY6S-AS1, NCALD, EMC2, RB1CC1, KCNV1, GRHL2, ADGRB1, INHBC, JRK, THEM6, SLURP1, LYPD2, SYBU, ARC, GML, CYP11B1, LY6K,
PSCA, LOC100288181, CYP11B2, LY6E-DT, PTP4A3, MROH5, RALYL, PYCR3, TIGD5, INHBE, GLI1, GSDMD, FAM135B, LY6H, TMEM74, GPR20, LINC01300, ABRA, ZC3H3, ANGPT1, EBAG9, GFUS, ZNF623, MAFA, RHPN1-AS1,
RHPN1, NAPRT, DENND3, LINC00051, MIR4472-1, EEF1D, MROH6, TSNARE1, CHRAC1, KCNB2, PKHD1L1, EIF5AL1, SLC45A4, UQCRB, ERBB3, NRBP2, PUF60, MIR937, SCRIB, LOC642426, ST18, KCNK9, ZFPM2, TRAPPC9, ZNF696,
ZFP41, GLI4, MIR4664, SACK1H, AGO2, IQANK1, FGF1, TOP1MT, EPPK1, SCX, HSF1, BOP1, DGAT1, CATSPERQ, SCRT1, BEND3P3, VIRMA, MIR661, LINC02878, CCDC166, MAPK15, EXOSC4, WDR97, CYC1, SHARPIN,
MAF1, PARP10, GPAA1, SPATC1, GRINA, OPLAH, SNTG1, FBXL6, SLC52A2, ZFAT-AS1, PPP1R16A, ZNF34, ZNF251, ARHGAP39, SLC33A2, LRRC14, C8orf82, LRRC24, RECQL4, GPT, PLEC, OXR1, ZNF707, SLC39A4, VPS28,
CPSF1, MIR1234, MIR939, MROH1, TONSL, ADCK5, C8orf33, HGH1, ZNF517, RPL8, COMMD5, ZNF7, ZNF250, FOXH1, COL22A1

Low copy number (925):
INHBB, RALB, ETS2, ZNF766, LINC00114, LINC01101, PSMD12, DDX3Y, DSCAM, B3GALT5-AS1, BRWD1-AS1, SH3BGR, HMGN1, GET1, GLI2, ERG, FAM169A, IGSF5, B3GALT5, BRWD1, LCA5L, PSMG1, USP10, SLCO4C1, ST8SIA4,
LOC100133050, CHD1, LOC100289230, RGMB-AS1, RGMB, LNPEP, SKIC3, RIOK2, LIX1, GLRX, RHOBTB3, ARSK, ERAP1, SPATA9, RFESD, GPR150, LINC01554, MIR583, PCSK1, ISOC1, MIR4633, MIR4460, MINAR2, LINC01023, CETN3,
MIR3660, DSCAM-AS1, MIR4760, PCP4, NREP-AS1, SNORA13, EPB41L4A-AS1, STARD4, EPB41L4A-AS2, TSLP, ERAP2, SLCO6A1, FAM174A, SLC27A6, ADAMTS19, FAM81B, SRFBP1, SNCAIP, LOX, LOC100505841, SNCAIP-AS3, CAST, LOC100289673, MBLAC2, POLR3G,
ATP2C2, PRRC1, C5orf63, SPMIP10, PHAX, GRAMD2B, CTXN3, FBN2, MARCHF3, PPP3CC, FTMT, PAM, PPIP5K2, MACIR, GIN1, RAB19, PITPNC1, NREP, SLC25A46, HERC1, NR2F1, MIR2277, ALDH7A1, RNLS, NR2F1-AS1,
PRDM6, ZNF474, SNX2, FAM170A, CEP120, CSNK1G3, TMED7-TICAM2, TICAM2, TMED7, FEM1C, SEMA6A, CDO1, ATG12, ARL14EPL, CCDC112, LVRN, PGGT1B, AP3S1, TRIM36, LYSMD3, PRR5L, LMNB1, SLC12A2, DSCAM-IT1, CHSY3,
NUDT12, WDR36, CAMK4, TMEM232, ARRDC3-AS1, ARRDC3, LINC00992, PPIC, MX2, BACE2, PLAC4, MIR3197, LINC00323, SLC12A2-DT, DCP2, MAN2A1, PRR16, POU5F2, TSSK1B, YTHDC2, ZNF608, SNX24, DISP2, PHGR1, PAK6,
ANKRD63, PAK6-AS1, CCDC9B, PLCB2, LPCAT4, EMC4, NUTM1, DLL4, VPS18, CHAC1, RHOV, GREM1, SCG5, ARHGAP11A, FBXO31, BCL11A, SPINT1, MIR4432, IVD, KNSTRN, SLF1, HSD17B4, DTWD2, TMCO5A, MRPL42P5,
RPUSD2, BAHD1, CHST14, FER, MX1, THBS1, BUB1B, SRP14, SRP14-DT, KCNN2, MEGF10, ELL3, PIN4P1, HYPK, SERF2-C15ORF63, SERINC4, SERF2, MIR1282, EMC7, PGBD4, GJD2, ACTC1, RAB9BP1, NOP10, LINC02915,
PPP1R14D, STARD4-AS1, GOLM2, TMCO5B, ADGRV1, C15orf62, DNAJC17, RAD51, RMDN3, ZFYVE19, RAD51-AS1, GCHFR, KNL1, MIR211, LOC283710, GPR176, CATSPER2P1, PDIA3, EPB41L4A, TUBGCP4, ZSCAN29, LCMT2, MAPDA, EPB42, WDR76,
MFAP1, MAP1A, CHRM5, TSLIG3B, LINC02694, RASGRP1, MTMR10, FAN1, SLC12A6, INO80, LTK, EIF3J, EIF3J-DT, RPAP1, CTDSPL2, JMJD7, PLA2G4B, JMJD7-PLA2G4B, MIR4310, KLF13, TTBK2, STARD9, CDAN1, LOC100289656, WHAMMP2,
HAUS2, SNAP23, LRRC57, ZNF106, CAPN3, EXD1, NDUFAF1, CHP1, OIP5-AS1, SPRED1, MIR627, CCDC32, EFNA5, CCNDBP1, TMEM62, BMF, FSIP1, NSMCE3, MIR3942, DRD2, ZNF770, TP53BP1, KATNBL1, FAM3B, ITPKA,
TGM7, TYRO3, TMEM87A, VPS39, GANC, UBR1, LOC145845, RTF1, NUSAP1, OIP5, CSNK1A1P1, FRMD5, ARB2A, ANP32AP1, RPL23AP32, ARHGEF34P, OR2A7, MIR4510, APC, HERC2P9, MIR626, MGA, MAPKBP1, PPIP5K1, FBXL17,
HERC2P7, DMXL1, HERC2P10, PLA2G4D, DCAF7, TACO1, STRADA, LIMD2, LOC729683, MAP3K3, PJA2, SBF2, TGM5, AQR, DPH6, AMIGO2, HOXD1, MIR10B, HAGLR, HOXD4, HOXD3, COMMD10, MCTP1, GOLGA8EP, OR4N3P,
WHAMMP3, NOBOX, LINC01116, MIR1246, CKMT1B, GOLGA8IP, MEIS2, HNRNPA3, FKBP7, GABRA5, SNORD123, SNHG18, TAS2R1, CCDC47, EIF2AK4, MIR1258, SNORD92, SNORD53, PWAR1, SNORD116-8, SNORD115-1, SNORD115-2, SNORD116-25, SNORD116-27, SNORD116-21,
SNHG14, SNORD116-12, SNORD116-10, SNORD116-15, SNORD116-4, SNORD116-16, SNORD116-13, SNORD116-11, SNORD116-18, SNORD116-1, SNORD116-17, SNORD116-19, SNORD116-14, SNORD116-6, SNORD116-23, SNORD116-22, SNORD116-26, SNORD116-28, SNORD116-20, SNORD116-24, PWAR5, SNORD108, SNORD64, PWARSN, SNORD107,
SNORD115-3, SNURF, NPAP1, PCED1B-AS1, PCED1B, MIR4698, SNORD115-44, SNORD115-45, SNORD115-47, SNORD115-42, WDR43, SNORD115-30, SNORD115-41, SNORD115-26, SNORD115-37, SNORD115-33, SNORD115-24, SNORD115-40, SNORD115-35, PWAR4, SNORD115-39, SNORD115-25, SNORD115-28, SNORD115-22, SNORD115-23,
SNORD115-34, SNORD115-48, SNORD115-38, SNORD115-31, SNORD115-32, CDIN1, LSAMP, MTX2, HOXD12, HOXD-AS2, HOXD10, HOXD8, HOXD11, HOXD9, SPG11, REREP3, SNORD116-5, SNORD116-7, SNORD116-2, SNORD116-3, SNORD116-9, SPTBN5, CWC22, TJP1, ELL2,
PDCD6IPP2, GOLGA6L7, MIR3128, NFE2L2, TUBGCP5, PJVK, TTN-AS1, IFT70A, RBM45, IFT70B, LINC00929, OTUD7A, CCT5, MARCHF6, CMBL, NIPA1, LINC00273, CLIP4, PCARE, SNORD116-29, RPAP3, TRMT61B, SPDYA, AVEN, SNORD115-20,
SNORD115-27, ARHGEF5, ANKRD33B, NEUROD1, EVX2, HOXD13, LINC01305, CIRSR, SCRN3, SP9, NUP35, DNAJC10, FRZB, PDK1, UBE2E3, PLEKHA3, PRKRA, AGPS, ROPN1L, LOC100505716, ENDOU, SNORD115-18, SNORD115-19, SNORD115-15, SNORD115-13,
SNORD115-17, SNORD115-16, SNORD115-14, SNORD115-21, MTRR, FASTKD3, REEP5, PPP1CB, PWRN1, MIR4437, HERC2P2, LNPK, UBE3A, UBE2QL1, MED10, DLX2, LINC01018, METTL8, RAPGEF4-AS1, SLC25A12, DYNC1I2, DCAF17, CHRNA1, WIPF1, CDCA7,
MIR4715, ZNF717, LOC100130691, PDE11A, TTN, ATPSCKMT, DAP, POM121L8P, CFAP90, GORASP2, GAD1, RHEBL1, KCNH3, FAM186B, MCRS1, TUBA1C, TUBA1A, SPATS2, PRPH, LOC100335030, DNAJC22, C1QL4, TROAP, LOC283683, PDCD6IP,
SLC38A2, KIAA0825, MKRN3, MIR4508, GPR155, OLA1, NDN, LINC02145, SRD5A1, TENT4A, MIR561, ATF2, ATP5MC3, MIR933, MIR4458, CHN1, ZSWIM2, MIR4636, MAP3K20-AS1, ASIC1, SMARCD1, AQP2, LOC283332, GPD1, AQP5,
AQP6, RACGAP1, BCDIN3D-AS1, BCDIN3D, EHD4, TMPRSS2, PLA2G4E, TAMALIN, ACVR1B, ATG101, PLB1, NIPA2, SLC48A1, FOSL2, SNX17, EIF2B4, GTF3C2-AS1, DNAJC5G, GCKR, FNDC4, TRIM54, KRTCAP3, GTF3C2, MPV17, IFT172,
SLC30A3, UCN, NRBP1, PPM1G, FTH1P3, ZNF513, EMILIN1, KHK, ABHD1, SLC5A6, OST4, PREB, TCF23, PRR30, CGREF1, SRP19, SPATA31H1, ATRAID, TNFAIP8, CIB4, CIMIP2C, LINC01124, SP5, RND1, PRKAG1,
KMT2D, DDN, WNT10B, DDX23, CACNB3, ADCY6, MIR4701, DHH, FMNL3, CCNT1, PRPF40B, SPMIP11, SNORA2B, TMPRSS12, H1-7, CSRNP2, TUBA1B, LMBR1L, MIR4278, ITPRID2, SP3, YPEL5, MAGEL2, SYT10, NCKAP1,
DLX1, NSUN2, TFPI, TMBIM6, GULP1, MIR1293, LIMA1, CERS5, COX14, MAP3K20, GOLGA6L1, ALG10, ASB8, PFKM, CCDC184, OR10AD1, SENP1, TMEM106C, COL2A1, FIGNL2, ANKRD33, NR4A1, LINC01020, MSTN, ORMDL1,
ASNSD1, PMS1, SLC40A1, HDAC7, RAPGEF3, CENPA, MRPL33, CCDC121, GPN1, TMEM214, AGBL5, MAPRE3, SUPT7L, SLC4A1AP, HIBCH, BABAM2-AS1, FKBP11, WNT1, ARF3, INPP1, CFAP210, PHOSPHO2, PPIG, LALBA, OR8S1,
ANP32D, LYLDT1, SNORA2C, SNORA2A, MIR1291, KANSL2, LETMD1, TMT1A, HIGD1C, KLHL23, METTL5, SSB, SLC38A4, ITGA4, PPP1R1C, UBR3, MAD1L1, DUSP19, FAM186A, COL3A1, MIR3606, MIR1245A, MIR1245B, DIRC1, IRX1,
MIR3129, COL5A2, METAP1D, LOC100288911, NCKAP5L, FEZ2, ITGA6, FAM171B, PWRN2, LOC442132, NEMP2, KRT80, MFSD6, FAIM2, SLC4A8, APBA2, AKAP19, ANKAR, TUSC7, SLC35F6, KCNK3, SNORD115-29, SNORD115-36, SNORD115-11, SNORD115-43,
ZNF641, TSLIG3A, SELENOI, RBKS, DRC2, CERS6-AS1, SPC25, DHRS9, MIR558, DAZAP2, BIN2, POU6F1, FASTKD1, KLHL41, BBS5, SLC11A2, TFCP2, PHOSPHO2-KLHL23, CERKL, HADHB, MCC, ZNF804A, LINC01019, HAT1, CYBRD1,
LINC02874, MIR4458HG, NABP1, NAB1, MRPL36, SCN8A, CELA1, ACVRL1, TRPM1, LCLAT1, OSGEPL1, TOGARAM2, GOLGA6L6, GOLGA8CP, DPYSL5, GOLGA8T, SCN7A, LINC00938, B3GALT1, GAREM2, MYADML, HADHA, G6PC2, MIR4263, SMAGP,
ZC3H15, VDR, SPTBN1, ADGRF3, H3-5, FSIP2, RESF1, VIT, NDUFS6, MIR4277, FMN1, GALNT6, SLC38A1, CCDC141, WDR75, ICE1, SNORD115-4, TTC21B-AS1, LOC100506124, TTC21B, MIR4765, LOC100271832, ZNF512, IRX2-DT, TLK1,
DRC1, EHD3, OTOF, DPY30, NLRC4, YIPF4, SLC30A6, SPAST, NBEAP1, LINC01193, LARP4, CALCRL, ITGAV, IRX4, CYFIP1, CENPO, PTRHD1, RAPGEF4, YARS2, OR4N4, MYO1B, ATF1, TWF1, PLA2G4F, LBH,
SCAF11, IRX2, MIR4774, HERC2, NOSTRIN, CATSPER2, PCGEM1, GALNT3, ITSN2, DIP2B, SLC39A10, YAF2, SRD5A2, GLS, MIR663B, PKP2, PUS7L, PFN4, TP53I3, SF3B6, FKBP1B, IRAK4, RAB10, KIF3C, ADAMTS16,
STRC, ZCRB1, GCG, FAP, DPP4, GCA, HAUS1, FAM228A, MIR1301, ARHGAP11B, STAT4, IPO8, MFSD2B, WDCP, OCA2, SNORD115-6, HERC2P3, LOC285692, ARID2, DBX2, SLC38A11, IFIH1, LINC00941, ALG10B, IL1B,
IL1A, CKAP2L, IL36A, IL36B, IL36RN, IL37, FOXD4L1, PAX8, ATP10A, SNORA70F, DTNB, POMC, CAVIN2, PAX8-AS1, DNAJC27, DENND5B-AS1, FLJ13224, DNM1L, SINHCAF, ABCD2, FAM228B, CKMT1A, OSBPL6, NCOA1, TMEFF2,
SNORD115-7, KIF21A, SCN3A, SCN2A, RACGAP1P1, AMN1, TFCP2L1, TSN, FLJ42351, SLC20A1, TTL, CHCHD5, POLR1B, CAPN14, GXYLT1, GOLGA8S, ASXL2, TMEM37, TMEM177, CFAP221, LRRK2, CAPRIN2, IL38, IL36G, PSMD14

Set: NCIH660
Homo sapiens (human) lung; small cell lung cancer cell line, extrapulmonary origin; established from a 63 years adult caucasian male. Morphology: epithelial; cell type: neuroendocrine; Tumor stage E; derived from metastatic site: lymph node. (BRENDA Tissue and Enzyme Source Ontology, BTO_0001970)
